# PD226999

Organism: Homo sapiens
Source: Probes & Drugs

Targets (9):
- TLR9 (toll like receptor 9): cellular pActivity 5.31
- AMPC: biochemical pActivity 6.1
- KMT2A (lysine methyltransferase 2A): biochemical pActivity 4.6
- PF3D7_1443900: biochemical pActivity 5.37
- AGTR1 (angiotensin II receptor type 1): biochemical pActivity 5.23
- TGR: biochemical pActivity 5.5
- HSP90AA1 (heat shock protein 90 alpha family class A member 1): biochemical pActivity 5.53
- RORC (RAR related orphan receptor C): biochemical pActivity 5.35
- BLA(TEM-2): cellular pActivity 5.17
